GO Molecular Function 2018
Organism: Danio rerio
Source: FishEnrichr
Each entry lists genes annotated to a Gene Ontology molecular function.

## calcium sensitive guanylate cyclase activator activity (GO:0008048)
Genes: guca1g, guca1aa, guca1d, guca1ab.1, guca1b, guca1c

## U6 snRNA binding (GO:0017070)
Genes: prpf8, sart3, mettl16, prpf4, rbm22, lsm4

## extracellular-glycine-gated chloride channel activity (GO:0016934)
Genes: glra3, glra1, glrbb, glra2, glrba, glra4a, glra4b

## urea transmembrane transporter activity (GO:0015204)
Genes: aqp10b, aqp8a.1, aqp10a, aqp9b, aqp3b, aqp3a, aqp7, aqp9a

## lysophosphatidic acid receptor activity (GO:0070915)
Genes: lpar2a, lpar6b, lpar2b, lpar4, lpar3, lpar6a, s1pr1, lpar1

## oxysterol binding (GO:0008142)
Genes: gpr183a, smo, nr1d2a, rorc, roraa, rorab

## armadillo repeat domain binding (GO:0070016)
Genes: lef1, eaf2, eaf1, strn, strn4, strn3

## phosphatidylcholine transporter activity (GO:0008525)
Genes: pitpnb, pitpnab, pitpnaa, pctp, pitpnc1b, plrdgb, pitpnbl

## channel activity (GO:0015267)
Genes: zgc:153993, panx1b, panx1a, baxb, baxa, vdac2, panx2, panx3

## glycerol transmembrane transporter activity (GO:0015168)
Genes: aqp10b, aqp10a, aqp9b, aqp3b, aqp3a, aqp7, aqp9a

## prenyltransferase activity (GO:0004659)
Genes: rabggtb, fntb, ptar1, ubiad1, cox10, pggt1b, fdps, dhdds

## beta-carotene 15,15'-monooxygenase activity (GO:0003834)
Genes: bco2l, rpe65b, rpe65a, bco1l, bco1, rpe65c, bco2b, bco2a

## phosphatidylinositol-4,5-bisphosphate 5-phosphatase activity (GO:0004439)
Genes: synj1, inpp5ka, inpp5kb, ptpmt1, inpp5b, ocrl

## insulin-like growth factor receptor binding (GO:0005159)
Genes: igf2b, igf2a, gnas, igf1, igf3

## gonadotropin-releasing hormone receptor activity (GO:0004968)
Genes: gpr173, gnrhr4, gnrhr2, gnrhr3, gnrhr1

## protein carboxyl O-methyltransferase activity (GO:0051998)
Genes: LOC100536777, pcmtd2a, pcmtd1, dcph1, pcmtl, pcmt1

## nucleoside diphosphate kinase activity (GO:0004550)
Genes: nme2b, nme2a, suclg1, cmpk1, ak8, nme4, nme3

## group III metabotropic glutamate receptor activity (GO:0001642)
Genes: grm4, grm8a, grm8b, grm6a, grm6b

## beta-galactosidase activity (GO:0004565)
Genes: slc37a4b, glb1, si:dkey-224e22, glb1l, gba3

## phosphatidylinositol-3,4-bisphosphate binding (GO:0043325)
Genes: hip1, hip1rb, phlda3, ncf1, rag2, sdcbp2

## vascular endothelial growth factor-activated receptor activity (GO:0005021)
Genes: kdrl, flt1, flt4, nrp1a, kdr

## glucosyltransferase activity (GO:0046527)
Genes: alg6, alg8, poglut3, poglut2, alg3, poglut1

## dapk2a
Genes: dapk2b

## cysteine-type endopeptidase inhibitor activity involved in apoptotic process (GO:0043027)
Genes: igf1ra, bcl2l1, xiap, c1ql4l, birc7, tfap2b, igf1rb, birc2

## arsenite transmembrane transporter activity (GO:0015105)
Genes: aqp10a, aqp9b, aqp3b, aqp3a, aqp9a

## protein serine/threonine kinase inhibitor activity (GO:0030291)
Genes: inka1b, pkib, inka1a, cdkn1bb, pkig, cdkn1ca, cdkn1ba, cdkn1cb

## heparan sulfate 6-O-sulfotransferase activity (GO:0017095)
Genes: hs6st2, hs6st1b, hs6st3a, hs6st3b, hs6st1a

## alpha-N-acetylneuraminate alpha-2,8-sialyltransferase activity (GO:0003828)
Genes: st8sia1, st8sia4, st8sia3, st8sia6, st8sia5

## guanylate cyclase activator activity (GO:0030250)
Genes: guca1g, guca1aa, guca1d, guca1ab.1, guca1b, guca1c

## ADP binding (GO:0043531)
Genes: msh6, gclc, pgk1, pomk, coq8aa, msh2

## vascular endothelial growth factor receptor binding (GO:0005172)
Genes: vegfab, pgfb, vegfbb, vegfaa, vegfba, vegfc, vegfd

## alpha2-adrenergic receptor activity (GO:0004938)
Genes: adra2da, adra2db, adra2a, adra2b, adra2c

## heparan sulfate sulfotransferase activity (GO:0034483)
Genes: hs6st2, hs2st1b, hs6st1b, ndst1b, hs2st1a, hs6st3a, hs6st3b, hs6st1a

## acylglycerol lipase activity (GO:0047372)
Genes: abhd3, abhd2a, abhd6b, abhd12, abhd2b, mgll, abhd6a

## diamine N-acetyltransferase activity (GO:0004145)
Genes: sat1b, sat2a.2, sat2b, sat1a.1, si:dkey-19b23

## phosphatidylinositol transporter activity (GO:0008526)
Genes: pitpnb, pitpnab, pitpnaa, pitpnc1b, plrdgb, pitpnbl

## prostaglandin E receptor activity (GO:0004957)
Genes: ptger3, ptger1b, ptger2b, ptger1a, ptger4c, ptger2a, ptger4b, ptger4a

## Hsp70 protein binding (GO:0030544)
Genes: hikeshi, pacrg, dnajb1a, dnajb1b, cdkn1bb, stub1, cdkn1ba

## calcium activated cation channel activity (GO:0005227)
Genes: kcnma1b, si:ch211-247n2, si:ch211-38m6, trpm4a, kcnmb2a

## sulfurtransferase activity (GO:0016783)
Genes: sult2st1, ctu2, mocs3, mbip, mocs2

